# PRAP1

Organism: Homo sapiens
Source: miEAA, miRTarBase mature

microRNAs (5):
hsa-miR-23b-3p hsa-miR-181c-5p hsa-miR-181a-5p hsa-miR-193b-3p hsa-miR-193a-3p
